Organism: Bos taurus
Source: Gene Ontology annotations
Aspect: molecular function
Evidence codes: ISS sequence or structural similarity

Genes annotated directly (1):
- GAL (galanin and GMAP prepropeptide): enables, ISS

GO term: type 1 galanin receptor binding
Binding to a type 1 galanin receptor.
Identifier: GO:0031764
Parent terms: is a galanin receptor binding
